Organism: Mus musculus
Source: Mouse Genome Informatics, Mammalian Phenotype annotations of single-gene genotypes

Genes whose perturbation gives this phenotype (13):
- Pax8 (paired box 8): Pax8<tm1Pgr>/Pax8<tm1Pgr> PMID:17082261
- Cyp19a1 (cytochrome P450, family 19, subfamily a, polypeptide 1): Cyp19a1<tm1Esi>/Cyp19a1<tm1Esi> PMID:10875266; Cyp19a1<tm1Sih>/Cyp19a1<tm1Sih> PMID:9826549
- Pgr (progesterone receptor): Pgr<tm1.2Mlia>/Pgr<tm1.2Mlia> PMID:24485460
- Kiss1 (KiSS-1 metastasis-suppressor): Kiss1<tm1Coll>/Kiss1<tm1Coll> PMID:17563351
- Kpna1 (karyopherin subunit alpha 1): Kpna1<tm1.2Yyo>/Kpna1<tm1.2Yyo> PMID:21371262
- Spo11 (SPO11 initiator of meiotic double stranded breaks): Spo11<tm1.1Gvpc>/Spo11<tm1.1Gvpc> PMID:23870400
- Cyp7b1 (cytochrome P450, family 7, subfamily b, polypeptide 1): Cyp7b1<tm1Lth>/Cyp7b1<tm1Lth> PMID:15710898
- Esr1 (estrogen receptor 1 (alpha)): Esr1<tm4.2Ksk>/Esr1<tm4.2Ksk> PMID:20667977
- Lhx3 (LIM homeobox protein 3): Lhx3<tm1.1Sjr>/Lhx3<tm1.1Sjr> PMID:21149718
- Timp1 (tissue inhibitor of metalloproteinase 1): Timp1<tm1Pds>/Timp1<tm1Pds> PMID:15084483
- Wnt7a (WNT family member 7A): Wnt7a<tm1Amc>/Wnt7a<tm1Amc> PMID:9790192
- Sh2b1 (SH2B adaptor protein 1): Sh2b1<tm1Ayos>/Sh2b1<tm1Ayos> PMID:11940664
- Cdkn1c (cyclin dependent kinase inhibitor 1C): Cdkn1c<tm1Kat>/Cdkn1c<tm1Kat> PMID:10731669

Further genes annotated to more specific terms (1):
Csf1

Phenotype: abnormal uterus development
abnormal morphogenesis of the female muscular organ of gestation
Identifier: MP:0003572
Synonyms: abnormal metra development
Parent terms: is a abnormal uterus morphology; is a abnormal reproductive system development
Child terms with annotated genes: abnormal uterine epithelium development (2)
